Relations of Homo sapiens MELK in MSigDB transcription factor motif sets, through Pathway Commons

MELK has its expression controlled by E2F1; SP1; TFDP1.